TUBA1B
Homo sapiens, miEAA, NPInter mature

microRNAs (42):
- hsa-miR-600
- hsa-miR-1197
- hsa-miR-3192-5p
- hsa-miR-223-3p
- hsa-miR-1229-3p
- hsa-miR-10b-3p
- hsa-miR-3134
- hsa-miR-641
- hsa-miR-744-3p
- hsa-miR-3148
- hsa-miR-570-3p
- hsa-miR-3201
- hsa-miR-302b-3p
- hsa-miR-190a-5p
- hsa-miR-875-3p
- hsa-miR-182-3p
- hsa-miR-466
- hsa-miR-760
- hsa-miR-615-3p
- hsa-miR-552-3p
- hsa-miR-505-3p
- hsa-miR-140-3p
- hsa-miR-1302
- hsa-miR-1972
- hsa-miR-143-3p
- hsa-miR-1205
- hsa-miR-1226-3p
- hsa-miR-1322
- hsa-miR-1272
- hsa-miR-4314
- hsa-miR-877-3p
- hsa-miR-127-3p
- hsa-miR-190b-5p
- hsa-miR-324-3p
- hsa-miR-3934-5p
- hsa-miR-652-3p
- hsa-miR-569
- hsa-miR-2053
- hsa-miR-3164
- hsa-miR-580-3p
- hsa-miR-1261
- hsa-miR-302d-3p
